# pericentric heterochromatin formation

Organism: Nakaseomyces glabratus CBS 138
Source: Gene Ontology annotations
Aspect: biological process
Evidence codes: IEA electronic annotation

The compaction of chromatin located adjacent to the CENP-A rich centromere 'central core' and characterized by methylation of histone H3K9, into heterochromatin, resulting in the repression of transcription at pericentric DNA.

Genes annotated directly: acts upstream of or within, IEA (4):
CAGL0D05786g, CAGL0F05621g, HST2, SIN3

Identifier: GO:0031508
Synonyms: centromere chromatin silencing; centromeric heterochromatin biosynthesis; centromeric heterochromatin formation; centromeric silencing; chromatin silencing at centromere; heterochromatic silencing at centromere
Parent terms: is a constitutive heterochromatin formation
